Gene set: PMC7976711-40164 2021 217 MOESM1 ESM.docx-0-ATM ATM
Species: Homo sapiens
Database: Enrichr library Rummagene kinases
Study: PMC7976711
Set type: gene sets mined from supplementary tables of open-access papers
Resource: https://rummagene.com/

Genes (14):
- ZRSR2P1 (ZRSR2 pseudogene 1)
- ZRSR2 (zinc finger CCCH-type, RNA binding motif and serine/arginine rich 2)
- PDGFRB (platelet derived growth factor receptor beta)
- SUZ12 (SUZ12 polycomb repressive complex 2 subunit)
- IDH2 (isocitrate dehydrogenase (NADP(+)) 2)
- PTPN11 (protein tyrosine phosphatase non-receptor type 11)
- CUX1 (cut like homeobox 1)
- MYD88 (MYD88 innate immune signal transduction adaptor)
- KRAS (KRas proto-oncogene, GTPase)
- CCND3 (cyclin D3)
- EED (embryonic ectoderm development)
- U2AF2 (U2 small nuclear RNA auxiliary factor 2)
- SF3A1 (splicing factor 3a subunit 1)
- FANCG (FA complementation group G)
